GO term: glutaminyl-tRNA synthase (glutamine-hydrolyzing) activity
Species: Mus musculus
Database: Gene Ontology annotations
Description: Catalysis of the reaction: L-glutamine + glutamyl-tRNA(Gln) + ATP = L-glutamate + glutaminyl-tRNA(Gln) + phosphate + ADP.
Identifier: GO:0050567
Parent terms: is a carbon-nitrogen ligase activity, with glutamine as amido-N-donor; is a catalytic activity, acting on a tRNA
Aspect: molecular function
Evidence codes: IBA biological aspect of ancestor; IEA electronic annotation; ISO sequence orthology

Genes annotated directly (2):
- Gatb (glutamyl-tRNA amidotransferase subunit B): contributes to, IBA; IEA; ISO | enables, IEA
- Qrsl1 (glutaminyl-tRNA synthase (glutamine-hydrolyzing)-like 1): contributes to, IBA; IEA; ISO | enables, IEA
